MP:0008911 induced hyperactivity
Mus musculus, Enrichr library MGI Mammalian Phenotype 2017

Set type: genes associated with a phenotype

Genes (20):
Oprm1, Tph2, Lmo4, Cars2, Fabp7, Hfe, Gria1, Eif4h, Taar1, Drd5, Cacna2d2, Map6, Srgap3, Prrt2, Shank3, Disc1, Gria4, Srr, Cplx2, Ddc
